Organism: Sus scrofa
Source: Gene Ontology annotations
Aspect: molecular function
Evidence codes: IEA electronic annotation; ISS sequence or structural similarity

Genes annotated directly (3):
- PRKDC (protein kinase, DNA-activated, catalytic subunit): enables, IEA
- ATR (ATR serine/threonine kinase): enables, IEA
- ATM (ATM serine/threonine kinase): enables, IEA; ISS

GO term: histone H2AXS139 kinase activity
Catalysis of the reaction: histone H2AX-serine (position 139) + ATP = histone H2AX-phosphoserine (position 139) + ADP. This reaction is the addition of a phosphate group to the serine residue at position 139 of histone variant H2AX.
Identifier: GO:0035979
Parent terms: is a protein serine/threonine kinase activity; is a histone H2AX kinase activity
